Organism: Mus musculus
Source: Alliance of Genome Resources curated wild-type expression (part 1 of 2)
Aspect: anatomical structure

Genes expressed here (967):
- Apba2: (TS22, RNA in situ) PMID:14681479
- Synj1: (TS22, RNA in situ) PMID:14681479
- Dgat2: (TS22, RNA in situ) PMID:14681479
- Acad9: (TS22, RNA in situ) PMID:14681479
- Fh1: (TS22, RNA in situ) PMID:14681479
- Pbk: (TS22, RNA in situ) PMID:14681479
- Pofut2: (TS22, RNA in situ) PMID:14681479
- Prpf40a: (TS22, RNA in situ) PMID:14681479
- Sh3bgr (SH3-binding domain glutamic acid-rich protein): (TS22, RNA in situ) PMID:14681479
- Efna3: (TS22, RNA in situ) PMID:14681479
- Syt10: (TS22, RNA in situ) PMID:14681479
- Plcd3 (phospholipase C, delta 3): (TS22, RNA in situ) PMID:14681479
- Nars1: (TS22, RNA in situ) PMID:14681479
- Tle2: (TS22, RNA in situ) PMID:14681479
- Inpp4b: (TS22, RNA in situ) PMID:14681479
- Adcy8: (TS22, RNA in situ) PMID:17953485; (TS22, RNA in situ) PMID:14681479
- Mthfd2: (TS22, RNA in situ) PMID:14681479
- Trappc10: (TS22, RNA in situ) PMID:14681479
- Nme2: (TS22, RNA in situ) PMID:14681479
- Prim2: (TS22, RNA in situ) PMID:14681479
- Iars2 (isoleucine-tRNA synthetase 2, mitochondrial): (TS22, RNA in situ) PMID:14681479
- Gabrb1: (TS22, RNA in situ) PMID:17953485; (TS22, RNA in situ) PMID:14681479
- Atm: (TS22, RNA in situ) PMID:14681479
- Ntan1: (TS22, RNA in situ) PMID:14681479
- Ezr: (TS22, RNA in situ) PMID:14681479
- Tyms: (TS22, RNA in situ) PMID:14681479
- Cdk1: (TS22, RNA in situ) PMID:14681479
- Pfkl: (TS22, RNA in situ) PMID:14681479
- Slc38a10: (TS22, RNA in situ) PMID:14681479
- Lrp5: (TS22, RNA in situ) PMID:14681479
- Pank1: (TS22, RNA in situ) PMID:14681479
- Wnt8a: (TS22, RNA in situ) PMID:14681479
- Prrx2: (TS22, RNA in situ) PMID:14681479
- Mogs: (TS22, RNA in situ) PMID:14681479
- Clu: (TS22, RNA in situ) PMID:14681479
- Inppl1: (TS22, RNA in situ) PMID:14681479
- Col4a1: (TS22, RNA in situ) PMID:14681479
- Syt5: (TS22, RNA in situ) PMID:14681479
- Bckdhb: (TS22, RNA in situ) PMID:14681479
- Tbk1: (TS22, RNA in situ) PMID:14681479
- Gstz1 (glutathione transferase zeta 1 (maleylacetoacetate isomerase)): (TS22, RNA in situ) PMID:14681479
- Actr10: (TS22, RNA in situ) PMID:14681479
- Nkx2-1: (TS22, RNA in situ) PMID:14681479
- Impa1: (TS22, RNA in situ) PMID:14681479
- Gata2: (TS22, RNA in situ) PMID:14681479
- Zbtb16: (TS22, RNA in situ) PMID:14681479
- Cbx5: (TS22, RNA in situ) PMID:14681479
- Tmod3: (TS22, RNA in situ) PMID:14681479
- Uqcrc1: (TS22, RNA in situ) PMID:14681479
- Mki67: (TS22, RNA in situ) PMID:14681479
- Pdhx: (TS22, RNA in situ) PMID:14681479
- Ivd: (TS22, RNA in situ) PMID:14681479
- Rsph1: (TS22, RNA in situ) PMID:14681479
- Hs3st1: (TS22, RNA in situ) PMID:14681479
- Aff3: (TS22, RNA in situ) PMID:14681479
- Ip6k1: (TS22, RNA in situ) PMID:14681479
- Chrnb2: (TS22, RNA in situ) PMID:14681479
- Srebf1: (TS22, RNA in situ) PMID:14681479
- Cerk: (TS22, RNA in situ) PMID:14681479
- Pld3: (TS22, RNA in situ) PMID:14681479
- Cdkn1c: (TS22, RNA in situ) PMID:14681479
- Adat1: (TS22, RNA in situ) PMID:14681479
- Prrx1: (TS22, RNA in situ) PMID:14681479
- Ak3: (TS22, RNA in situ) PMID:14681479
- Grp: (TS22, RNA in situ) PMID:14681479
- Kyat1: (TS22, RNA in situ) PMID:14681479
- B4galt6: (TS22, RNA in situ) PMID:14681479
- Itga4 (integrin alpha 4): (TS22, RNA in situ) PMID:14681479
- Slc13a2: (TS22, RNA in situ) PMID:14681479
- Kif4: (TS22, RNA in situ) PMID:14681479
- Apoe: (TS22, RNA in situ) PMID:14681479
- Gnai2: (TS22, RNA in situ) PMID:14681479
- Tsc22d1 (TSC22 domain family, member 1): (TS22, RNA in situ) PMID:14681479
- P4ha1: (TS22, RNA in situ) PMID:14681479
- Smpd1: (TS22, RNA in situ) PMID:14681479
- Lap3: (TS22, RNA in situ) PMID:14681479
- Acadl: (TS22, RNA in situ) PMID:14681479
- Plcb3 (phospholipase C, beta 3): (TS22, RNA in situ) PMID:14681479
- Igf2: (TS22, RNA in situ) PMID:14681479
- Minpp1: (TS22, RNA in situ) PMID:14681479
- Rnf11: (TS22, RNA in situ) PMID:14681479
- Galnt7: (TS22, RNA in situ) PMID:14681479
- Klf2: (TS22, RNA in situ) PMID:14681479
- Zhx3 (zinc fingers and homeoboxes 3): (TS22, RNA in situ) PMID:14681479
- Adar: (TS22, RNA in situ) PMID:14681479
- Copg1: (TS22, RNA in situ) PMID:14681479
- Hes6 (hairy and enhancer of split 6): (TS22, RNA in situ) PMID:14681479
- Atp1b1: (TS22, RNA in situ) PMID:14681479
- Efna2: (TS22, RNA in situ) PMID:14681479
- Ifnar1: (TS22, RNA in situ) PMID:14681479
- Smc1a: (TS22, RNA in situ) PMID:14681479
- Prodh2 (proline dehydrogenase (oxidase) 2): (TS22, RNA in situ) PMID:14681479
- Cited2: (TS22, RNA in situ) PMID:14681479
- Scd2: (TS22, RNA in situ) PMID:14681479
- Mdh1: (TS22, RNA in situ) PMID:14681479
- Gja1: (TS22, RNA in situ) PMID:14681479
- Atp6ap1: (TS22, RNA in situ) PMID:14681479
- Hs3st4: (TS22, RNA in situ) PMID:14681479
- Acadsb: (TS22, RNA in situ) PMID:14681479
- Mgst3: (TS22, RNA in situ) PMID:14681479
- Nos1: (TS22, RNA in situ) PMID:14681479
- Rbm11 (RNA binding motif protein 11): (TS22, RNA in situ) PMID:14681479
- Alg2: (TS22, RNA in situ) PMID:14681479
- Tyrp1: (TS22, RNA in situ) PMID:14681479
- Rtn2: (TS22, RNA in situ) PMID:14681479
- Aldh3a2: (TS22, RNA in situ) PMID:14681479
- Adcy4: (TS22, RNA in situ) PMID:14681479
- Fzd3: (TS22, RNA in situ) PMID:14681479
- Ghitm: (TS22, RNA in situ) PMID:14681479
- Arid5a: (TS22, RNA in situ) PMID:14681479
- Cpd: (TS22, RNA in situ) PMID:14681479
- Cdo1: (TS22, RNA in situ) PMID:14681479
- Hspb7: (TS22, RNA in situ) PMID:14681479
- Btf3: (TS22, RNA in situ) PMID:14681479
- Pcx: (TS22, RNA in situ) PMID:14681479
- Llgl1: (TS22, RNA in situ) PMID:14681479
- D16Ertd472e: (TS22, RNA in situ) PMID:14681479
- Gjb2: (TS22, RNA in situ) PMID:14681479
- Acad8: (TS22, RNA in situ) PMID:14681479
- Galnt3: (TS22, RNA in situ) PMID:14681479
- Map2k1: (TS22, RNA in situ) PMID:14681479
- Ndel1: (TS22, RNA in situ) PMID:14681479
- Gys1: (TS22, RNA in situ) PMID:14681479
- Frzb: (TS22, RNA in situ) PMID:14681479
- Acadm: (TS22, RNA in situ) PMID:14681479
- Tff3: (TS22, RNA in situ) PMID:14681479
- Cux1: (TS22, RNA in situ) PMID:14681479
- Pip5k1c: (TS22, RNA in situ) PMID:14681479
- Ywhae: (TS22, RNA in situ) PMID:14681479
- Map3k2: (TS22, RNA in situ) PMID:14681479
- Galk1: (TS22, RNA in situ) PMID:14681479
- Chst11 (carbohydrate sulfotransferase 11): (TS22, RNA in situ) PMID:14681479
- Pnp: (TS22, RNA in situ) PMID:14681479
- Ndufb8: (TS22, RNA in situ) PMID:14681479
- Map3k5: (TS22, RNA in situ) PMID:14681479
- Cdh9: (TS22, RNA in situ) PMID:14681479
- Arf3: (TS22, RNA in situ) PMID:14681479
- Oat (ornithine aminotransferase): (TS22, RNA in situ) PMID:14681479
- Drd2: (TS22, RNA in situ) PMID:14681479
- Lrig1: (TS22, RNA in situ) PMID:14681479
- Cops2: (TS22, RNA in situ) PMID:14681479
- Sdha: (TS22, RNA in situ) PMID:14681479
- Tm7sf3: (TS22, RNA in situ) PMID:14681479
- Mecom: (TS22, RNA in situ) PMID:14681479
- Abcg1: (TS22, RNA in situ) PMID:14681479
- Ptprd: (TS22, RNA in situ) PMID:14681479
- Foxm1: (TS22, RNA in situ) PMID:14681479
- Ddost: (TS22, RNA in situ) PMID:14681479
- Mgst1: (TS22, RNA in situ) PMID:14681479
- Map2k2: (TS22, RNA in situ) PMID:14681479
- Dclk2: (TS22, RNA in situ) PMID:14681479
- Cdh20: (TS22, RNA in situ) PMID:14681479
- H2bc4: (TS22, RNA in situ) PMID:14681479
- Impdh2: (TS22, RNA in situ) PMID:14681479
- Epha4 (Eph receptor A4): (TS22, RNA in situ) PMID:14681479
- Ptgis: (TS22, RNA in situ) PMID:14681479
- Hap1: (TS22, RNA in situ) PMID:14681479
- Lmo2: (TS22, RNA in situ) PMID:14681479
- Ehhadh: (TS22, RNA in situ) PMID:14681479
- Gch1: (TS22, RNA in situ) PMID:14681479
- Adcy2: (TS22, RNA in situ) PMID:14681479
- Atp6v1d: (TS22, RNA in situ) PMID:14681479
- Ppt1: (TS22, RNA in situ) PMID:14681479
- Fgf2: (TS22, RNA in situ) PMID:14681479
- Trp53inp1: (TS22, RNA in situ) PMID:14681479
- Rxrg: (TS22, RNA in situ) PMID:14681479
- E2f3: (TS22, RNA in situ) PMID:14681479
- Gapdh: (TS22, RNA in situ) PMID:14681479
- Kifc5b: (TS22, RNA in situ) PMID:14681479
- Adsl: (TS22, RNA in situ) PMID:14681479
- Pgam1: (TS22, RNA in situ) PMID:14681479
- Atp1a1: (TS22, RNA in situ) PMID:14681479
- Pkia: (TS22, RNA in situ) PMID:14681479
- Fgfr4: (TS22, RNA in situ) PMID:14681479
- Slc27a1: (TS22, RNA in situ) PMID:14681479
- Stk26: (TS22, RNA in situ) PMID:14681479
- Bco1: (TS22, RNA in situ) PMID:14681479
- Pon1: (TS22, RNA in situ) PMID:14681479
- Xpo1: (TS22, RNA in situ) PMID:14681479
- Mupc: (TS22, RNA in situ) PMID:14681479
- Dlx2: (TS22, RNA in situ) PMID:14681479
- Pde5a: (TS22, RNA in situ) PMID:14681479
- Ttyh1: (TS22, RNA in situ) PMID:14681479; (TS22, RNA in situ) PMID:17953485
- Mageh1: (TS22, RNA in situ) PMID:14681479
- Sdhd: (TS22, RNA in situ) PMID:14681479
- Ncoa6: (TS22, RNA in situ) PMID:14681479
- Fzd2: (TS22, RNA in situ) PMID:17953485; (TS22, RNA in situ) PMID:14681479
- Rpp25: (TS22, RNA in situ) PMID:14681479
- Plxnb2: (TS22, RNA in situ) PMID:14681479
- Hmox1: (TS22, RNA in situ) PMID:14681479
- Atp6v1g1: (TS22, RNA in situ) PMID:14681479
- Wnt5a: (TS22, RNA in situ) PMID:14681479
- Odc1: (TS22, RNA in situ) PMID:14681479
- Calb2: (TS22, RNA in situ) PMID:17953485; (TS22, RNA in situ) PMID:14681479
- Uox: (TS22, RNA in situ) PMID:14681479
- Twf2: (TS22, RNA in situ) PMID:14681479
- Cdh6: (TS22, RNA in situ) PMID:14681479
- Slc2a1: (TS23, RNA in situ) PMID:21267068
- Dusp1: (TS22, RNA in situ) PMID:14681479
- Aldh1a1: (TS22, RNA in situ) PMID:14681479
- Pcyt1a: (TS22, RNA in situ) PMID:14681479
- Zeb2: (TS22, RNA in situ) PMID:14681479
- Neo1: (TS22, RNA in situ) PMID:14681479
- Tmem14c: (TS23, RNA in situ) PMID:21267068
- Cdk2: (TS22, RNA in situ) PMID:14681479
- Ldhc: (TS22, RNA in situ) PMID:14681479
- Dusp14: (TS22, RNA in situ) PMID:14681479
- Cpxm1: (TS22, RNA in situ) PMID:14681479
- Pcp4: (TS22, RNA in situ) PMID:14681479
- Gclc: (TS22, RNA in situ) PMID:14681479
- Paics: (TS22, RNA in situ) PMID:14681479
- E2f4: (TS22, RNA in situ) PMID:14681479
- Arg2 (arginase type II): (TS22, RNA in situ) PMID:14681479
- Marcksl1: (TS22, RNA in situ) PMID:14681479
- Slc5a3: (TS22, RNA in situ) PMID:14681479
- Cyp39a1: (TS22, RNA in situ) PMID:14681479
- Ndufs1: (TS22, RNA in situ) PMID:14681479
- Runx1t1: (TS22, RNA in situ) PMID:14681479
- Fzd4: (TS22, RNA in situ) PMID:14681479
- Kcne2: (TS22, RNA in situ) PMID:14681479
- Ggt7: (TS22, RNA in situ) PMID:14681479
- Cpe (carboxypeptidase E): (TS22, RNA in situ) PMID:14681479
- Ulk2: (TS22, RNA in situ) PMID:14681479
- Thrsp: (TS22, RNA in situ) PMID:14681479
- Pgk1: (TS22, RNA in situ) PMID:14681479
- Ckb: (TS22, RNA in situ) PMID:14681479
- Otp: (TS22, RNA in situ) PMID:14681479
- Sucla2: (TS22, RNA in situ) PMID:14681479
- Neurod6: (TS22, RNA in situ) PMID:14681479; (TS22, RNA in situ) PMID:17953485
- Fzd8: (TS22, RNA in situ) PMID:17953485; (TS22, RNA in situ) PMID:14681479
- Ctnna1: (TS22, RNA in situ) PMID:14681479
- Cth: (TS22, RNA in situ) PMID:14681479
- Fam114a2: (TS22, RNA in situ) PMID:14681479
- Ogdh: (TS22, RNA in situ) PMID:14681479
- Hnrnpdl (heterogeneous nuclear ribonucleoprotein D-like): (TS22, RNA in situ) PMID:14681479
- Npr2: (TS22, RNA in situ) PMID:14681479
- Ascl2: (TS22, RNA in situ) PMID:14681479
- Adcy3: (TS22, RNA in situ) PMID:14681479
- Adk: (TS22, RNA in situ) PMID:14681479
- Scg2: (TS22, RNA in situ) PMID:14681479
- Arhgap5: (TS22, RNA in situ) PMID:14681479; (TS22, RNA in situ) PMID:17953485
- Foxc2: (TS22, RNA in situ) PMID:14681479
- Fzd6: (TS22, RNA in situ) PMID:14681479
- Syt4 (synaptotagmin IV): (TS22, RNA in situ) PMID:14681479
- Mecp2 (methyl CpG binding protein 2): (TS22, RNA in situ) PMID:14681479
- Rps6ka2: (TS22, RNA in situ) PMID:14681479
- Hsd11b1: (TS22, RNA in situ) PMID:14681479
- Wnt3 (WNT family member 3): (TS22, RNA in situ) PMID:17953485; (TS22, RNA in situ) PMID:14681479
- Gbp2 (guanylate binding protein 2): (TS22, RNA in situ) PMID:14681479
- S100a10 (S100 calcium binding protein A10 (calpactin)): (TS22, RNA in situ) PMID:14681479
- Slc14a1: (TS22, RNA in situ) PMID:14681479
- Birc5 (baculoviral IAP repeat-containing 5): (TS22, RNA in situ) PMID:14681479
- Gpx6: (TS22, RNA in situ) PMID:14681479
- Gmds: (TS22, RNA in situ) PMID:14681479
- Slco1a5: (TS22, RNA in situ) PMID:14681479
- Gmps: (TS22, RNA in situ) PMID:14681479
- Wnt6 (WNT family member 6): (TS22, RNA in situ) PMID:14681479
- Pds5b: (TS22, RNA in situ) PMID:14681479
- Aass: (TS22, RNA in situ) PMID:14681479
- Ube3c: (TS22, RNA in situ) PMID:14681479
- Per2 (period circadian clock 2): (TS22, RNA in situ) PMID:14681479
- Fgf14: (TS22, RNA in situ) PMID:14681479; (TS22, RNA in situ) PMID:17953485
- Ap2b1 (adaptor-related protein complex 2, beta 1 subunit): (TS22, RNA in situ) PMID:14681479
- Pdk1: (TS22, RNA in situ) PMID:14681479
- Cbr1: (TS22, RNA in situ) PMID:14681479
- Parva: (TS22, RNA in situ) PMID:14681479
- Tesk2: (TS22, RNA in situ) PMID:14681479
- Efna5: (TS22, RNA in situ) PMID:14681479
- Ippk (inositol 1,3,4,5,6-pentakisphosphate 2-kinase): (TS22, RNA in situ) PMID:14681479
- Foxl1: (TS22, RNA in situ) PMID:14681479
- Cdk14: (TS22, RNA in situ) PMID:14681479
- Ccn1: (TS22, RNA in situ) PMID:14681479
- Slc36a2 (solute carrier family 36 (proton/amino acid symporter), member 2): (TS22, RNA in situ) PMID:14681479
- Ak4: (TS22, RNA in situ) PMID:14681479
- Septin7: (TS22, RNA in situ) PMID:14681479
- Mtmr6: (TS22, RNA in situ) PMID:14681479
- Pip5k1a: (TS22, RNA in situ) PMID:14681479
- Plcb4: (TS22, RNA in situ) PMID:14681479
- Traf4: (TS22, RNA in situ) PMID:14681479
- Ugt2b34: (TS22, RNA in situ) PMID:14681479
- Cdc14a (CDC14 cell division cycle 14A): (TS22, RNA in situ) PMID:14681479
- Cfap410: (TS22, RNA in situ) PMID:14681479
- Lrp6: (TS22, RNA in situ) PMID:14681479
- Sox5: (TS22, RNA in situ) PMID:14681479
- Fgfr3: (TS22, RNA in situ) PMID:14681479
- Gale: (TS22, RNA in situ) PMID:14681479
- Ckmt1: (TS22, RNA in situ) PMID:14681479
- Elf1: (TS22, RNA in situ) PMID:14681479
- Scaf4: (TS22, RNA in situ) PMID:14681479
- Son (Son DNA binding protein): (TS22, RNA in situ) PMID:14681479
- Zfp788: (TS22, RNA in situ) PMID:14681479
- Aldh1a3: (TS22, RNA in situ) PMID:14681479
- Akr1b1: (TS22, RNA in situ) PMID:14681479
- Bub1b: (TS22, RNA in situ) PMID:14681479
- Smc2 (structural maintenance of chromosomes 2): (TS22, RNA in situ) PMID:14681479
- Kitl: (TS22, RNA in situ) PMID:14681479
- Smim11: (TS22, RNA in situ) PMID:14681479
- Idh3g: (TS22, RNA in situ) PMID:14681479
- Gata1: (TS22, RNA in situ) PMID:14681479
- Akap8: (TS22, RNA in situ) PMID:14681479
- Cdk5: (TS22, RNA in situ) PMID:14681479
- Dlx3: (TS22, RNA in situ) PMID:14681479
- Atp5mc3: (TS22, RNA in situ) PMID:14681479
- Ptdss1: (TS22, RNA in situ) PMID:14681479
- Pou3f4: (TS22, RNA in situ) PMID:14681479; (TS22, RNA in situ) PMID:17953485
- Wif1: (TS22, RNA in situ) PMID:14681479
- Ctnnb1: (TS22, RNA in situ) PMID:14681479
- Fgf1: (TS22, RNA in situ) PMID:14681479
- Rpn2: (TS22, RNA in situ) PMID:14681479
- Ugdh: (TS22, RNA in situ) PMID:14681479
- Sult2b1: (TS22, RNA in situ) PMID:14681479
- Sema3c: (TS22, RNA in situ) PMID:14681479
- Col6a1: (TS22, RNA in situ) PMID:14681479
- Sfrp1: (TS22, RNA in situ) PMID:14681479
- Efna1 (ephrin A1): (TS22, RNA in situ) PMID:14681479
- Extl3: (TS22, RNA in situ) PMID:14681479
- Elf2: (TS22, RNA in situ) PMID:14681479
- Prim1 (DNA primase, p49 subunit): (TS22, RNA in situ) PMID:14681479
- Lars1: (TS22, RNA in situ) PMID:14681479
- Ephb1: (TS22, RNA in situ) PMID:14681479
- Sema3a: (TS22, RNA in situ) PMID:14681479
- Slfn3: (TS22, RNA in situ) PMID:14681479
- Guk1 (guanylate kinase 1): (TS22, RNA in situ) PMID:14681479
- Cbx1: (TS22, RNA in situ) PMID:14681479
- Slc6a1: (TS22, RNA in situ) PMID:14681479
- Nkx2-4: (TS22, RNA in situ) PMID:14681479
- Rrm2: (TS22, RNA in situ) PMID:14681479
- Dnajc16: (TS22, RNA in situ) PMID:14681479
- Syt11: (TS22, RNA in situ) PMID:14681479
- Akr1c6: (TS23, RNA in situ) PMID:21267068
- Chst15: (TS22, RNA in situ) PMID:14681479
- Mtap: (TS22, RNA in situ) PMID:14681479
- S100b: (TS22, RNA in situ) PMID:14681479
- Patz1: (TS22, RNA in situ) PMID:14681479
- Coq7: (TS22, RNA in situ) PMID:14681479
- St3gal1 (ST3 beta-galactoside alpha-2,3-sialyltransferase 1): (TS22, RNA in situ) PMID:14681479
- Spast: (TS22, RNA in situ) PMID:14681479
- Aldoa (aldolase A, fructose-bisphosphate): (TS22, RNA in situ) PMID:14681479
- Ptprm: (TS22, RNA in situ) PMID:14681479
- Sdhc: (TS22, RNA in situ) PMID:14681479
- Hars1: (TS22, RNA in situ) PMID:14681479
- Bmp4: (TS22, RNA in situ) PMID:14681479
- Itsn1: (TS22, RNA in situ) PMID:14681479
- Tomm70a: (TS22, RNA in situ) PMID:14681479
- Suox: (TS22, RNA in situ) PMID:14681479
- Calm3: (TS22, RNA in situ) PMID:14681479
- Bach1: (TS22, RNA in situ) PMID:14681479
- Adamts1: (TS22, RNA in situ) PMID:14681479
- Rars1 (arginyl-tRNA synthetase 1): (TS22, RNA in situ) PMID:14681479
- Odr4: (TS23, RNA in situ) PMID:21267068
- Hk2: (TS22, RNA in situ) PMID:14681479
- Nek7 (NIMA (never in mitosis gene a)-related expressed kinase 7): (TS22, RNA in situ) PMID:14681479
- Gpx3: (TS22, RNA in situ) PMID:14681479
- Atp6v0a1: (TS22, RNA in situ) PMID:14681479
- Lhx4: (TS22, RNA in situ) PMID:14681479
- Pde7a (phosphodiesterase 7A): (TS22, RNA in situ) PMID:14681479
- Kpna4: (TS22, RNA in situ) PMID:14681479
- Pafah1b2: (TS22, RNA in situ) PMID:14681479
- Dbt: (TS22, RNA in situ) PMID:14681479
- Dusp9: (TS22, RNA in situ) PMID:14681479
- Cntn3: (TS22, RNA in situ) PMID:14681479
- Trim25 (tripartite motif-containing 25): (TS22, RNA in situ) PMID:14681479
- Ap2m1: (TS22, RNA in situ) PMID:14681479
- Csnk2a1: (TS22, RNA in situ) PMID:14681479
- Flot1: (TS22, RNA in situ) PMID:14681479
- Prkaca: (TS22, RNA in situ) PMID:14681479
- Rad54b (RAD54 homolog B (S. cerevisiae)): (TS22, RNA in situ) PMID:14681479
- Hsd17b12: (TS22, RNA in situ) PMID:14681479
- Mapk8ip2: (TS22, RNA in situ) PMID:14681479
- Anxa11: (TS22, RNA in situ) PMID:14681479
- Gsto1: (TS22, RNA in situ) PMID:14681479
- Mcm5: (TS22, RNA in situ) PMID:14681479
- Acat2: (TS22, RNA in situ) PMID:14681479
- Pafah1b1: (TS22, RNA in situ) PMID:14681479
- Lmo1: (TS22, RNA in situ) PMID:14681479
- Ldhb: (TS22, RNA in situ) PMID:14681479
- Tecr: (TS22, RNA in situ) PMID:14681479
- Mars1: (TS22, RNA in situ) PMID:14681479
- Lhx1: (TS22, RNA in situ) PMID:14681479; (TS22, RNA in situ) PMID:17953485
- Anp32a: (TS22, RNA in situ) PMID:14681479
- Agpat3: (TS22, RNA in situ) PMID:14681479
- Pnrc1: (TS22, RNA in situ) PMID:14681479
- Tle3: (TS22, RNA in situ) PMID:14681479
- Epha7: (TS22, RNA in situ) PMID:14681479
- Epha5: (TS22, RNA in situ) PMID:14681479
- Cnih2: (TS22, RNA in situ) PMID:14681479
- Nudt21: (TS22, RNA in situ) PMID:14681479
- Arid1b: (TS22, RNA in situ) PMID:14681479
- Zfp516 (zinc finger protein 516): (TS22, RNA in situ) PMID:14681479
- Pkm: (TS22, RNA in situ) PMID:14681479
- Pdk3: (TS22, RNA in situ) PMID:14681479
- Plod3: (TS22, RNA in situ) PMID:14681479
- Slc38a7: (TS22, RNA in situ) PMID:14681479
- Galnt9 (polypeptide N-acetylgalactosaminyltransferase 9): (TS22, RNA in situ) PMID:14681479
- Epcam: (TS22, RNA in situ) PMID:14681479
- Trit1: (TS22, RNA in situ) PMID:14681479
- Kars1: (TS22, RNA in situ) PMID:14681479
- Nrtn: (TS22, RNA in situ) PMID:14681479
- Yars1: (TS22, RNA in situ) PMID:14681479
- Acsl5: (TS22, RNA in situ) PMID:14681479
- Pold1: (TS22, RNA in situ) PMID:14681479
- Eno3: (TS22, RNA in situ) PMID:14681479
- Prdx1: (TS22, RNA in situ) PMID:14681479
- Dpyd: (TS22, RNA in situ) PMID:14681479; (TS23, RNA in situ) PMID:21267068
- Sox9: (TS22, RNA in situ) PMID:14681479
- Syne2: (TS22, RNA in situ) PMID:14681479
- Ptpru (protein tyrosine phosphatase receptor type U): (TS22, RNA in situ) PMID:14681479
- Gstm2: (TS22, RNA in situ) PMID:14681479
- Nfix: (TS22, RNA in situ) PMID:14681479
- Suclg2: (TS22, RNA in situ) PMID:14681479
- Nrcam: (TS22, RNA in situ) PMID:14681479
- Atp1a2 (ATPase, Na+/K+ transporting, alpha 2 polypeptide): (TS22, RNA in situ) PMID:14681479
- Cpz (carboxypeptidase Z): (TS22, RNA in situ) PMID:14681479
- Arid1a: (TS22, RNA in situ) PMID:14681479
- Ip6k2: (TS22, RNA in situ) PMID:14681479
- Zfand5: (TS22, RNA in situ) PMID:14681479
- Vdac2: (TS22, RNA in situ) PMID:14681479
- Cmas: (TS22, RNA in situ) PMID:14681479
- P3h4: (TS22, RNA in situ) PMID:14681479
- Gins1: (TS22, RNA in situ) PMID:14681479
- G3bp1: (TS22, RNA in situ) PMID:14681479
- Slc27a3: (TS22, RNA in situ) PMID:14681479
- Fgf18: (TS22, RNA in situ) PMID:14681479
- Man2b1: (TS22, RNA in situ) PMID:14681479
- Dll1: (TS22, RNA in situ) PMID:14681479
- Dab1: (TS22, RNA in situ) PMID:14681479
- Pold3: (TS22, RNA in situ) PMID:14681479
- Ephb6: (TS22, RNA in situ) PMID:14681479
- Pcdh17: (TS22, RNA in situ) PMID:14681479
- Aco1: (TS22, RNA in situ) PMID:14681479
- Chrna4: (TS22, RNA in situ) PMID:14681479; (TS22, RNA in situ) PMID:17953485
- Pcca: (TS22, RNA in situ) PMID:14681479
- Aspa: (TS22, RNA in situ) PMID:14681479
- Fgf9: (TS22, RNA in situ) PMID:14681479
- Pdha1: (TS22, RNA in situ) PMID:14681479
- Mtmr7 (myotubularin related protein 7): (TS22, RNA in situ) PMID:14681479
- Rpp14: (TS22, RNA in situ) PMID:14681479
- Hlf: (TS22, RNA in situ) PMID:14681479
- Cyp2j9: (TS22, RNA in situ) PMID:14681479
- Chsy1: (TS22, RNA in situ) PMID:14681479
- Rpn1: (TS22, RNA in situ) PMID:14681479
- Pigs: (TS22, RNA in situ) PMID:14681479
- Cyp26a1: (TS22, RNA in situ) PMID:14681479
- Impa2: (TS22, RNA in situ) PMID:14681479
- Acaca: (TS22, RNA in situ) PMID:14681479
- Cxcl12: (TS22, RNA in situ) PMID:14681479
- Neurod1: (TS22, RNA in situ) PMID:17953485; (TS22, RNA in situ) PMID:14681479
- Ndrg2: (TS22, RNA in situ) PMID:14681479
- Crat: (TS22, RNA in situ) PMID:14681479
- Ywhag: (TS22, RNA in situ) PMID:14681479
- Nxpe2: (TS23, RNA in situ) PMID:21267068
- Mtpn: (TS22, RNA in situ) PMID:14681479
- Pex14: (TS22, RNA in situ) PMID:14681479
- Gfi1: (TS22, RNA in situ) PMID:14681479
- Lmx1a: (TS22, RNA in situ) PMID:14681479
- Ccnd2: (TS22, RNA in situ) PMID:14681479
- Bcat2: (TS22, RNA in situ) PMID:14681479
- Glul: (TS22, RNA in situ) PMID:14681479
- Gsta4: (TS22, RNA in situ) PMID:14681479
- Rcan1: (TS22, RNA in situ) PMID:14681479
- Srgap3: (TS22, RNA in situ) PMID:14681479
- Atp6v1h: (TS22, RNA in situ) PMID:14681479
- Ak2 (adenylate kinase 2): (TS22, RNA in situ) PMID:14681479
- Ptgds: (TS22, RNA in situ) PMID:14681479
- Hmgn1: (TS22, RNA in situ) PMID:14681479
- Pip4k2b: (TS22, RNA in situ) PMID:14681479
- Rbm4: (TS22, RNA in situ) PMID:14681479
- Ces2g: (TS22, RNA in situ) PMID:14681479
- Amd1: (TS22, RNA in situ) PMID:14681479
- Golga4: (TS22, RNA in situ) PMID:14681479
- Twf1: (TS22, RNA in situ) PMID:14681479
- St6gal1: (TS22, RNA in situ) PMID:14681479
- Pnpo: (TS22, RNA in situ) PMID:14681479
- Elf4: (TS22, RNA in situ) PMID:14681479
- Por: (TS22, RNA in situ) PMID:14681479
- Fyn: (TS22, RNA in situ) PMID:14681479
- Galm: (TS22, RNA in situ) PMID:14681479
- Lix1: (TS22, RNA in situ) PMID:14681479
- Bdh1: (TS22, RNA in situ) PMID:14681479
- Cyp2b19: (TS22, RNA in situ) PMID:14681479
- Man1a2: (TS22, RNA in situ) PMID:14681479
- Pde2a: (TS22, RNA in situ) PMID:14681479
- Acsl4 (acyl-CoA synthetase long-chain family member 4): (TS22, RNA in situ) PMID:14681479
- Fars2: (TS22, RNA in situ) PMID:14681479
- Bambi: (TS22, RNA in situ) PMID:14681479
- Map2k3: (TS22, RNA in situ) PMID:14681479
- Mdk (midkine): (TS22, RNA in situ) PMID:14681479
- Dip2a: (TS22, RNA in situ) PMID:14681479
- Nudc: (TS22, RNA in situ) PMID:14681479
- Col18a1: (TS22, RNA in situ) PMID:14681479
- Gtf3c2: (TS22, RNA in situ) PMID:14681479
- Smc4: (TS22, RNA in situ) PMID:14681479
- Dnmt3l: (TS22, RNA in situ) PMID:14681479
- Dtd1: (TS22, RNA in situ) PMID:14681479
- Kif11: (TS22, RNA in situ) PMID:14681479
- Nr1d2 (nuclear receptor subfamily 1, group D, member 2): (TS22, RNA in situ) PMID:14681479
- Ca13: (TS22, RNA in situ) PMID:14681479
- Mvk: (TS22, RNA in situ) PMID:14681479
- Plod2: (TS22, RNA in situ) PMID:14681479
- Cd81: (TS22, RNA in situ) PMID:14681479
- Lsamp: (TS22, RNA in situ) PMID:14681479
- Ube4b: (TS22, RNA in situ) PMID:14681479
- Eno2: (TS22, RNA in situ) PMID:14681479
- Lhx9: (TS22, RNA in situ) PMID:17953485; (TS22, RNA in situ) PMID:14681479
- Sfrp5: (TS22, RNA in situ) PMID:14681479
- Mapk1: (TS22, RNA in situ) PMID:14681479
- Ndufv2: (TS22, RNA in situ) PMID:14681479
- Ppcdc: (TS22, RNA in situ) PMID:14681479
- Atp5pf: (TS22, RNA in situ) PMID:14681479
- Cldn8: (TS22, RNA in situ) PMID:14681479
- Plpp1 (phospholipid phosphatase 1): (TS22, RNA in situ) PMID:14681479

Structure: inner ear labyrinth
Identifier: EMAPA:17815
Parent terms: part of inner ear
Child terms with annotated genes: labyrinth mesenchyme (1); labyrinth epithelium (6); vestibular epithelium (19); bony labyrinth (78); membranous labyrinth (309)
